# esophagitis

Organism: Mus musculus
Source: Rat Genome Database disease ontology annotations
Evidence codes: IMP mutant phenotype; ISO sequence orthology

INFLAMMATION, acute or chronic, of the ESOPHAGUS caused by BACTERIA, chemicals, or TRAUMA.

Genes annotated directly (18):
- Il4ra (interleukin 4 receptor, alpha): susceptibility, ISO PMID:20811626
- Hcfc1 (host cell factor C1): ISO from ClinVar PMID:28492532
- Chd8 (chromodomain helicase DNA binding protein 8): ISO from ClinVar PMID:25741868
- Tnf (tumor necrosis factor): susceptibility, ISO PMID:20811626
- Atrx (ATRX, chromatin remodeler): ISO from ClinVar PMID:18409179
- Sod2 (superoxide dismutase 2, mitochondrial): ISO from CTD PMID:11121210
- Slc12a2 (solute carrier family 12, member 2): ISO from ClinVar PMID:25741868
- Obsl1 (obscurin-like 1): ISO from ClinVar PMID:25741868
- Ptgs2 (prostaglandin-endoperoxide synthase 2): ISO PMID:20811626
- Mtor (mechanistic target of rapamycin kinase): ISO from ClinVar
- Bmp4 (bone morphogenetic protein 4): ISO PMID:17570215
- Slc7a5 (solute carrier family 7 (cationic amino acid transporter, y+ system), member 5): ISO PMID:28370814
- Braf (B-Raf proto-oncogene, serine/threonine kinase): ISO from ClinVar PMID:17551924
- Trpv1 (transient receptor potential cation channel, subfamily V, member 1): ISO from CTD PMID:16091555
- Il13 (interleukin 13): IMP PMID:20543112
- Mipep (mitochondrial intermediate peptidase): ISO from ClinVar PMID:25741868
- Aire (autoimmune regulator): ISO from ClinVar PMID:25741868
- Cacna1a (calcium channel, voltage-dependent, P/Q type, alpha 1A subunit): ISO from ClinVar PMID:26467025

Further genes annotated to more specific terms (27):
- Abcg5 (ATP binding cassette subfamily G member 5)
- Ang (angiogenin, ribonuclease, RNase A family, 5)
- Ankrd11 (ankyrin repeat domain 11)
- Ankrd27 (ankyrin repeat domain 27)
- Ccl26 (C-C motif chemokine ligand 26)
- Ccl5 (C-C motif chemokine ligand 5)
- Ccr3 (C-C motif chemokine receptor 3)
- Cd40lg (CD40 ligand)
- Cldn3 (claudin 3)
- Cldn4 (claudin 4)
- Cxcl15 (C-X-C motif chemokine ligand 15)
- Cyp2c38 (cytochrome P450, family 2, subfamily c, polypeptide 38)
- Cyp2c66 (cytochrome P450, family 2, subfamily c, polypeptide 66)
- Egfr (epidermal growth factor receptor)
- F11r (F11 receptor)
- Il5 (interleukin 5)
- Mir223 (microRNA 223)
- Mir29a (microRNA 29a)
- Pecam1 (platelet/endothelial cell adhesion molecule 1)
- Psmb9 (proteasome (prosome, macropain) subunit, beta type 9 (large multifunctional peptidase 2))
- Ptger2 (prostaglandin E receptor 2 (subtype EP2))
- Ptges (prostaglandin E synthase)
- Tgfb1 (transforming growth factor, beta 1)
- Tjp1 (tight junction protein 1)
- Tslp (thymic stromal lymphopoietin)
- Vdr (vitamin D (1,25-dihydroxyvitamin D3) receptor)
- Zmynd11 (zinc finger, MYND domain containing 11)

Identifier: DOID:11963
Synonyms: acute esophagitis
Parent terms: is a esophageal disease
Child terms with annotated genes: eosinophilic esophagitis (14); peptic esophagitis (17)
